RNA-directed DNA polymerase activity
Pseudomonas aeruginosa PAO1, Gene Ontology annotations

Catalysis of the reaction: a 2'-deoxyribonucleoside 5'-triphosphate + DNA(n) = diphosphate + DNA(n+1); RNA-template-directed extension of the 3'-end of a DNA strand by one deoxynucleotide at a time.

Identifier: GO:0003964
Parent terms: is a DNA polymerase activity
Aspect: molecular function
Evidence codes: IEA electronic annotation

Genes annotated directly (1):
- PA0715 (hypothetical protein): enables, IEA
